microRNA set: IDH2
Species: Homo sapiens
Database: miEAA, NPInter mature

microRNAs (36):
hsa-miR-101-3p, hsa-miR-106b-3p, hsa-miR-124-3p, hsa-miR-1271-5p, hsa-miR-144-3p, hsa-miR-183-3p, hsa-miR-185-3p, hsa-miR-1914-3p, hsa-miR-1976, hsa-miR-29a-3p, hsa-miR-29b-2-5p, hsa-miR-29c-3p, hsa-miR-3064-5p, hsa-miR-3140-3p, hsa-miR-3184-5p, hsa-miR-423-3p, hsa-miR-4261, hsa-miR-4316, hsa-miR-4458, hsa-miR-4500, hsa-miR-497-3p, hsa-miR-521, hsa-miR-582-3p, hsa-miR-591, hsa-miR-593-3p,
hsa-miR-600, hsa-miR-614, hsa-miR-6504-5p, hsa-miR-664a-3p, hsa-miR-675-3p, hsa-miR-767-3p, hsa-miR-874-3p, hsa-miR-892b, hsa-miR-93-3p, hsa-miR-96-3p, hsa-miR-98-5p
